# positive regulation of execution phase of apoptosis

Organism: Homo sapiens
Source: Gene Ontology annotations
Aspect: biological process
Evidence codes: IDA direct assay; IEA electronic annotation; IGI genetic interaction; IMP mutant phenotype; ISS sequence or structural similarity

Any process that activates or increases the frequency, rate or extent of execution phase of apoptosis.

Genes annotated directly (16):
- HTRA2 (HtrA serine peptidase 2): involved in, IDA (has input CASP9) PMID:17297443
- BOK (BCL2 family apoptosis regulator BOK): involved in, IMP PMID:20673843
- TP53BP2 (tumor protein p53 binding protein 2): involved in, IMP PMID:14985081
- CXCR3 (C-X-C motif chemokine receptor 3): involved in, IDA PMID:12782716
- NDUFA13 (NADH:ubiquinone oxidoreductase subunit A13): involved in, IGI with HTRA2 (has input CASP9) PMID:17297443
- DLC1 (DLC1 Rho GTPase activating protein): involved in, IDA PMID:17888903
- SIRT2 (sirtuin 2): involved in, ISS; IEA
- PTGIS (prostaglandin I2 synthase): involved in, IDA PMID:11551955
- ZC3H12A (zinc finger CCCH-type containing 12A): involved in, ISS; IEA
- FAP (fibroblast activation protein alpha): involved in, ISS; IEA
- CASP9 (caspase 9): involved in, IDA PMID:16916640
- CASP10 (caspase 10): involved in, IDA PMID:16916640
- MIR15A (microRNA 15a): involved in, IDA PMID:23353574
- CASP8 (caspase 8): involved in, IDA PMID:16916640; IEA
- TP53 (tumor protein p53): involved in, IMP PMID:14985081
- HSPD1 (heat shock protein family D (Hsp60) member 1): involved in, IMP PMID:17823127

Genes annotated directly: involved in, IEA (4):
FADD, HTR2A, RIPK1, TNFRSF1A

Identifier: GO:1900119
Synonyms: up regulation of execution phase of apoptosis; up-regulation of execution phase of apoptosis; upregulation of execution phase of apoptosis
Parent terms: is a positive regulation of apoptotic process; is a regulation of execution phase of apoptosis
Regulates: positively regulates execution phase of apoptosis
